Gene set: Spondylometaphyseal dysplasia-cone-rod dystrophy syndrome ORPHA:85167
Species: Homo sapiens
Database: Enrichr library Orphanet Augmented 2021
Set type: genes associated with a disease
Resource: http://www.orphadata.org/

Genes (101):
ABHD5, ACSL1, AHNAK, ANXA11, ATL3, ATOSB, ATP6V0E1, B4GALT1, C6orf89, CAP1, CARD6, CAST, CDV3, CHMP3, CYB561D1, DNASE1L1, DRAM1, DTX3L, EFCAB14, EHBP1L1, EHD4, ELF4, ELOVL1, FAM120A, FBXW2,
FKBP15, FNDC3B, FOSL2, FRMD8, GALNT10, GNS, GOLGA1, GPAT3, HFE, IL13RA1, IQGAP1, ITPRIPL2, KCTD21, KHNYN, KLHL21, KPNA4, LACTB, LAMP1, LAMP2, LASP1, LRP10, MAN2B2, MBNL1, MFSD1, MGAT1,
MICAL2, MOB3C, MYH9, MYL12A, MYOF, NEK7, PAK2, PCYT1A, PDCD6IP, PICALM, PLIN3, PLP2, PPP1R3D, PSEN1, PXN, RALB, RIPK1, RRAGC, S100A11, SEL1L, SLC31A2, SLC71A2, SMCR8, SPPL2A, SQOR,
SQSTM1, SRXN1, STK38, STX4, TBC1D2, TGOLN2, TLN1, TMBIM1, TMEM127, TMEM43, TNFRSF1A, TNIP1, TOR1AIP1, TOR1B, TPD52L2, TRIM25, UEVLD, VAMP3, VASP, VDR, WBP1L, WDR1, ZBTB7B, ZDHHC5, ZDHHC7,
ZNFX1
